# C14orf37

Organism: Homo sapiens
Source: miEAA, miRTarBase mature

microRNAs (18):
- hsa-miR-6831-5p
- hsa-miR-5697
- hsa-miR-196a-5p
- hsa-miR-6770-5p
- hsa-miR-3927-3p
- hsa-miR-4451
- hsa-miR-6834-3p
- hsa-miR-335-5p
- hsa-miR-4777-3p
- hsa-miR-26b-5p
- hsa-miR-526b-5p
- hsa-miR-196b-5p
- hsa-miR-676-3p
- hsa-miR-26a-5p
- hsa-miR-4465
- hsa-miR-580-3p
- hsa-miR-1253
- hsa-miR-1297
